# Clark-Baraitser syndrome

Organism: Xenopus tropicalis
Source: Alliance of Genome Resources disease annotations
Evidence codes: IEA electronic annotation

An autosomal dominant intellectual developmental disorder that has material basis in heterozygous mutation in the TRIP12 gene on chromosome 2q36.

Associated genes (1):
- trip12 (thyroid hormone receptor interactor 12): implicated via orthology, IEA based on TRIP12 (Hsa)

Identifier: DOID:0080234
Synonyms: autosomal dominant intellectual disability 49; autosomal dominant mental retardation 49; Baraitser Syndrome; CLABARS; MRD49
Parent terms: is a autosomal dominant intellectual developmental disorder; is a hydrocephalus; is a syndrome; is a Facies; is a Growth Disorders; is a obesity
